Disease: renal adenoma
Species: Xenopus tropicalis
Database: Alliance of Genome Resources disease annotations
Identifier: DOID:2697
Synonyms: renal cell adenoma
Parent terms: is a kidney benign neoplasm; is a adenoma
Evidence codes: IEA electronic annotation

Associated genes (1):
- atp7b (ATPase, Cu++ transporting, beta polypeptide): implicated via orthology, IEA based on Atp7b (Rno)
